protein serine kinase activity (using GTP as donor)
Bos taurus, Gene Ontology annotations

Catalysis of the reactions: GTP + L-seryl-[protein] = GDP + H+ + O-phospho-L-seryl-[protein].

Identifier: GO:0106264
Parent terms: is a protein kinase activity
Aspect: molecular function
Evidence codes: IEA electronic annotation; ISS sequence or structural similarity

Genes annotated directly (1):
- PCK1 (phosphoenolpyruvate carboxykinase 1): enables, IEA; ISS
